Organism: Homo sapiens
Source: ChEA3 tissue library, pancreas
Content: genes co-expressed with the factor in samples of this tissue

Co-expressed genes (300):
HMX3 PRR35 HOXC10 FOXO1B AKT2 HOXC13 ESX1 TIMM50 SUPT5H HOXC12 RP11-126O22.1 MED29 HTR1B TMEM278 KCNQ5 HMX2 PAF1 BARX1 PSMC4 VAX1 RP1-302G2.5 DDX43 CEND1 PRAME FBXO17
HHIPL2 RP11-146E13.5 ELOVL2 FBL ZNF780B HOXC11 H3P4 LRFN1 SLC10A4 CARD18 PAX2 CTB-14A14.2 ZNHIT6 SAMD4B RPS16 AVPR2 PITX3 CIMAP1D NXN TRIM6 CYB5R2 KIF25 RP11-126O22.10 PLEKHG2 B4GALNT1
RP11-561N12.5 RP11-126O22.11 CYP26C1 KHSRPP1 RP11-126O22.2 RP11-126O22.9 RBM24 RP11-71B7.1 FBXO27 MYBL1 GNA12 DLX2 POLR1E EID2 OOEP SLC35F2 MFGE8 ATP8B3 RP11-501C14.7 RP11-126O22.7 RGS20 DLL3 RP11-126O22.8 MCOLN2 DDIAS
EIF3K RP11-145E5.5 TPX2 CTPS1 HAPLN3 RP11-125H8.1 SATB2 MICB ANKRD63 MELK GRK1 CA8 INHBB EPB41L2 EIF4G2 RP11-55J15.2 FZD9 ATF5 MAP3K10 ARHGAP29 RFLNB RP11-126O22.3 EFHD1 CGAS ZNF878
ARHGAP11A CCDC63 CCNP NEU4 GRHPR DLX3 ACOT12 NFKBIB PPP1R14A FAM43B BASP1 CEP55 RUMY2 RRM2 ACP7 DYRK1B FSCN1 SNX18P7 CENPI U2AF2 AC008427.2 OR2AG2 NIPA1 GPIHBP1 CBL
UBE2S CIP2A HERC4 CBX3 CHD5 CLTA RP11-243J16.8 KIF4A RPSAP65 NETO2 CCT6A RP11-495P10.9 RPS6P8 ABCC1 NRIP3 C1QTNF12 HOXC6 FOXD3 RP11-561N12.6 KRR1 DPY19L2P1 RYR1 TNNT1 PABIR2 ANLN
TP53TG3B RP11-126O22.6 PRRT4 MT1L KIF23 TCAM1P CCP110 CDC7 CABYR GBX2 RACGAP1 GNG13 PTPN14 CENPVL1 RP11-141O19.1 RP11-126O22.5 SPDL1 POFUT1 MRPS12 LA16C-60H5.7 OSTM1 SGO2 KPNB1 OR1F2P CEP85
TYMS NRG2 BUB1 AC013461.1 SPAG5 NF2 SLC29A1 TBX18 UBASH3B ERCC6L PERP AKAP12 BUB1B CENPVL3 SMIM45 RNF182 KLHL5 ALYREF RUMY4 HOXB7 ALX4 RP11-494O16.3 LRRC8C RP11-834C11.12 CRIPTOP7
WDR76 ITPRIPL1 CRIM1 CCDC137 BIRC5 LRRC14B ZBTB5 CDCA5 SPMAP2 EIF3B SLFNL1 CCNJL VIM FKBP1A EIF3EP1 BTG4 DRAP1 YBX2 RP11-496I2.5 ASCC1 ZIC5 NAP1L4 POM121L2 RBFA PRC1
CRYAA CEP20 RP11-126O22.4 KNL1 CD109 MGAT5B STAC GATA5 RP11-381E24.4 TP53TG3C ASXL1 KLHL4 MERTK NUP98 ARHGAP19 RP11-250H24.2 BFAR PCDHB17P WBP1L RP11-654E17.2 DPY19L2P5 RRS1 NEMP1 OVOL3 ADORA2B
CHEK1 FAM43A ECT2 BNIP3P11 EPDR1 FOXK2 OR1F1 PXN GALNT7 ZNF546 C12orf56 DEPDC1 ZWILCH ELMOD1 CTD-2006C1.10 MRGBP SUSD5 KCTD1 FBXO10 TRIM59 GATA2 MLNR MED15P5 SNX18P23 MMP17
SPMIP11 GINS1 MCM8 HSF2BP ECH1 AFAP1L2 SARS2 WT1 SPDYE20P EIF4G1 QTRT2 STEAP1B MREG GSC2 NSUN2 MTFR1 IPO7 ZIC2 PRIM2 RUMY1 RHPN2 RP11-66N11.6 RPL29P23 HS3ST6 EIF5A2

Transcription factor: TBX1 (T-box transcription factor 1)
